# phosphatidyl-N-methylethanolamine N-methyltransferase activity

Organism: Saccharomyces cerevisiae S288C
Source: Gene Ontology annotations
Aspect: molecular function
Evidence codes: EXP inferred from experiment; IBA biological aspect of ancestor; IDA direct assay; IEA electronic annotation; IGI genetic interaction; IMP mutant phenotype; RCA reviewed computational analysis

Catalysis of the reaction: S-adenosyl-L-methionine + phosphatidyl-N-methylethanolamine = S-adenosyl-L-homocysteine + phosphatidyl-N-dimethylethanolamine. Also catalyzes the transfer of a further methylgroup, producing phosphatidylcholine.

Genes annotated directly (1):
- OPI3 (bifunctional phosphatidyl-N-methylethanolamine N-methyltransferase/phosphatidyl-N-dimethylethanolamine N-methyltransferase): enables, EXP PMID:2198947; EXP PMID:22001639; IDA PMID:2445736; IGI with CHO2 PMID:2445736; 5 more

Identifier: GO:0000773
Synonyms: PLMT
Parent terms: is a N-methyltransferase activity; is a S-adenosylmethionine-dependent methyltransferase activity
